GO term: aerobic electron transport chain
Species: Dictyostelium discoideum
Database: Gene Ontology annotations
Description: A process in which a series of electron carriers operate together to transfer electrons from donors such as NADH and FADH2 to oxygen to generate a transmembrane electrochemical gradient.
Identifier: GO:0019646
Parent terms: is a aerobic respiration; is a respiratory electron transport chain; part of oxidative phosphorylation
Child terms with annotated genes: mitochondrial electron transport, NADH to ubiquinone (10); mitochondrial electron transport, succinate to ubiquinone (4); mitochondrial electron transport, ubiquinol to cytochrome c (8); mitochondrial electron transport, cytochrome c to oxygen (5)
Aspect: biological process
Evidence codes: IEA electronic annotation

Genes annotated directly (1):
- cox3: involved in, IEA

Further genes annotated to more specific terms (25):
DDB_G0284799 DDB_G0293946 DDB_G0285021 nad11 uqcrq DDB_G0267552 cxgS ndufv2 ucr DDB_G0283669 sdhC roco4 cytB cyc1 ndufs8 cxeA dgk nad7 ndufv1 uqcrh cxgE sdhD sdhA cytC uqcrb
